Organism: Xenopus tropicalis
Source: Xenbase phenotype annotations

Genes whose perturbation gives this phenotype (3):
- fzd6 (frizzled class receptor 6): morpholino injection PMID:17112317
- slc39a12 (solute carrier family 39 (zinc transporter), member 12): morpholino injection PMID:23716681
- fzd8 (frizzled class receptor 8): morpholino injection PMID:17112317

Phenotype: abnormal neural tube closure
Abnormal neural tube closure.
Identifier: XPO:0131746
